Organism: Rattus norvegicus
Source: Gene Ontology annotations
Aspect: biological process
Evidence codes: ISO sequence orthology; ISS sequence or structural similarity

Genes annotated directly (2):
- Ddx11 (DEAD/H-box helicase 11): involved in, ISO
- Timeless (timeless circadian regulator): involved in, ISS; ISO

GO term: cellular response to bleomycin
Any process that results in a change in state or activity of a cell (in terms of movement, secretion, enzyme production, gene expression, etc.) as a result of a bleomycin stimulus.
Identifier: GO:1904976
Parent terms: is a cellular response to nitrogen compound; is a cellular response to oxygen-containing compound; is a response to bleomycin
